Organism: Rattus norvegicus
Source: Gene Ontology annotations
Aspect: biological process
Evidence codes: IBA biological aspect of ancestor; IEA electronic annotation

Genes annotated directly (1):
- Nat10 (N-acetyltransferase 10): involved in, IEA; IBA

GO term: rRNA acetylation involved in maturation of SSU-rRNA
Any rRNA acetylation that is involved in maturation of SSU-rRNA.
Identifier: GO:1904812
Synonyms: rRNA acetylation involved in SSU-rRNA maturation
Parent terms: is a rRNA acetylation; part of maturation of SSU-rRNA
